phosphatidylcholine binding
Sus scrofa, Gene Ontology annotations

Binding to a phosphatidylcholine, a glycophospholipid in which a phosphatidyl group is esterified to the hydroxyl group of choline.

Identifier: GO:0031210
Parent terms: is a phospholipid binding; is a cation binding; is a quaternary ammonium group binding
Aspect: molecular function
Evidence codes: IBA biological aspect of ancestor; IEA electronic annotation; ISS sequence or structural similarity

Genes annotated directly (5):
- GPR119 (G protein-coupled receptor 119): enables, IEA; IBA
- IGHM: contributes to, IEA
- JCHAIN (joining chain of multimeric IgA and IgM): contributes to, IEA
- PITPNM1 (phosphatidylinositol transfer protein membrane associated 1): enables, IBA; IEA
- VDAC2 (voltage dependent anion channel 2): enables, ISS

Genes annotated directly: enables, IBA (9):
- ESYT1 (extended synaptotagmin 1)
- ESYT2 (extended synaptotagmin 2)
- ESYT3 (extended synaptotagmin 3)
- LOC100621260
- PCTPA (phosphatidylcholine transfer protein A)
- PCYT1A (phosphate cytidylyltransferase 1A, choline)
- PITPNA (phosphatidylinositol transfer protein alpha)
- PITPNB (phosphatidylinositol transfer protein beta)
- PITPNM2 (phosphatidylinositol transfer protein membrane associated 2)

Genes annotated directly: enables, IEA (8):
ABCA1, APOA4, APOA5, CHMP2A, GPR12, NF1, RASGRP1, SERPINA5
